Curated Gene Ontology annotations of one organism
Evidence codes: EXP inferred from experiment; IDA direct assay

A2-type glycerophospholipase activity (molecular function, GO:0004623)
- P85062 (Phospholipase A2 acanmyotoxin-1): enables, IDA PMID:16242671; enables, EXP PMID:12540524

regulation of muscle contraction (biological process, GO:0006937)
- P85062: involved in, IDA PMID:16242671

extracellular region (cellular component, GO:0005576)
- P85062: located in, IDA PMID:16242671; located in, EXP PMID:12540524

Organism: Acanthophis rugosus
